Disease: glucose transporter type 1 deficiency syndrome 2
Species: Danio rerio
Database: Alliance of Genome Resources disease annotations
Description: A dystonia characterized by paroxysmal exercise-induced dyskinesia involving transient abnormal involuntary movements in the exercised limbs that has material basis in heterozygous mutation in the SLC2A1 gene on chromosome 1p34.
Identifier: DOID:0090045
Synonyms: childhood-onset GLUT1 deficiency syndrome 2; dystonia 18; DYT18; GLUT1 deficiency syndrome 2; GLUT1DS2; PAROXYSMAL EXERCISE-INDUCED DYSKINESIA WITH OR WITHOUT EPILEPSY AND/OR HEMOLYTIC ANEMIA
Parent terms: is a autosomal dominant disease; is a glucose transporter type 1 deficiency syndrome; is a dystonia
Evidence codes: IEA electronic annotation

Associated genes (2):
- slc2a1b (solute carrier family 2 member 1b): implicated via orthology, IEA based on SLC2A1 (Hsa)
- slc2a1a (solute carrier family 2 member 1a): implicated via orthology, IEA based on SLC2A1 (Hsa)
